GO Biological Process Annotations 2025
Organism: Homo sapiens
Source: Harmonizome
curated annotations of genes with biological processes

## fibroblast growth factor receptor signaling pathway involved in positive regulation of cell proliferation in bone marrow
The series of molecular signals generated as a consequence of a fibroblast growth factor receptor binding to one of its physiological ligands, which activates or increases the frequency, rate or extent of cell proliferation in the bone marrow. (Gene Ontology, GO_0035604)
Genes: FGFR2

## regulation of translational initiation by iron
Any process that modulates the frequency, rate or extent of the translation of certain mRNAs involved in iron metabolism; regulated by the concentration of iron. (Gene Ontology, GO_0006447)
Genes: EIF2AK1

## gastric inhibitory peptide signaling pathway
The series of molecular signals generated as a consequence of a gastric inhibitory peptide (GIP) binding to a cell surface receptor. The pathway proceeds with the receptor transmitting the signal to a heterotrimeric G-protein complex and ends with regulation of a downstream cellular process, e.g. transcription. (Gene Ontology, GO_0038192)
Genes: C1QTNF1, GIPR

## regulation of systemic arterial blood pressure by atrial natriuretic peptide
The regulation of blood pressure mediated by the signaling molecule atrial natriuretic peptide. (Gene Ontology, GO_0003050)
Genes: CORIN, RASL10B

## iron import into cell
Genes: CYBRD1, SLC11A2, SLC39A14, SLC39A8, TFR2

## iron-sulfur cluster export from the mitochondrion
Genes: ABCB7

## negative regulation of iron ion transport
Genes: HAMP

## regulation of fibroblast growth factor receptor signaling pathway involved in ureteric bud formation
Any process that modulates the frequency, rate or extent of fibroblast growth factor receptor signaling pathway involved in ureteric bud formation. (Gene Ontology, GO_2000702)
Genes: GATA3

## fibroblast growth factor receptor apoptotic signaling pathway
An apoptotic signaling pathway that starts with a ligand binding to, or being withdrawn from, a fibroblast growth factor receptor (FGFR). (Gene Ontology, GO_1902178)
Genes: FGFR3

## positive regulation of termination of RNA polymerase II transcription, poly(A)-coupled
Any process that activates or increases the frequency, rate or extent of termination of RNA polymerase II transcription, poly(A)-coupled. (Gene Ontology, GO_2000806)
Genes: SETX

## regulation of phospholipase C-activating G protein-coupled receptor signaling pathway
Genes: BICD1, CHGA, INPP5A, NRXN1, TTF2, UCMA

## regulation of hepatocyte growth factor receptor signaling pathway
Any process that modulates the frequency, rate or extent of hepatocyte growth factor receptor signaling pathway. (Gene Ontology, GO_1902202)
Genes: ADAMTS12, ESM1, PTPN1, PTPN2

## positive regulation of protein localization to chromosome, telomeric region
Genes: CCT6A, GNL3, GNL3L, PML, TCP1, WRAP53

## RNA polymerase III preinitiation complex assembly
Genes: BDP1

## cell surface receptor protein tyrosine phosphatase signaling pathway
Genes: FRS2, PTN, PTPRD, PTPRF, PTPRU, TRIO

## phospholipase C-inhibiting G protein-coupled receptor signaling pathway
Genes: ABL1, PLEK

## negative regulation of transcription initiation by RNA polymerase II
Genes: HEY2, HMGB1, MYC, THRA, ZNF451

## platelet-derived growth factor receptor-beta signaling pathway
A series of molecular signals initiated by the binding of a ligand to a beta-type platelet-derived growth factor receptor (PDGFbeta) on the surface of a signal-receiving cell, and ending with regulation of a downstream cellular process, e.g. transcription. (Gene Ontology, GO_0035791)
Genes: ABL1, CLASP2, LOX, PDGFRB, PTPN1

## G protein-coupled receptor signaling pathway involved in heart process
Genes: RAMP3

## negative regulation of nucleotide-binding domain, leucine rich repeat containing receptor signaling pathway
Genes: ERBIN, PTPN22, ZNRF4

## negative regulation of transcription by RNA polymerase III
Genes: MAF1, NAB2, PRDX5

## negative regulation of glial cell-derived neurotrophic factor receptor signaling pathway involved in ureteric bud formation
Any process that stops, prevents or reduces the frequency, rate or extent of glial cell-derived neurotrophic factor receptor signaling pathway involved in ureteric bud formation. (Gene Ontology, GO_2000734)
Genes: GATA3

## negative regulation of transcription of nucleolar large rRNA by RNA polymerase I
Genes: MACROH2A1, MACROH2A2, NOP53

## positive regulation of brain-derived neurotrophic factor receptor signaling pathway
Genes: BDNF, SLC2A4

## post-transcriptional tethering of RNA polymerase II gene DNA at nuclear periphery
Genes: NUP107, NUP98, PCID2

## positive regulation of transcription from RNA polymerase II promoter by galactose
Any process involving galactose that activates or increases the rate of transcription from an RNA polymerase II promoter. (Gene Ontology, GO_0000435)
Genes: NCOA1

## RNA polymerase I assembly
Genes: PFDN5

## negative regulation of RNA-dependent RNA polymerase activity
Genes: EIF4A2

## transcription elongation by RNA polymerase I
Genes: POLR1D, POLR1E, POLR1F, POLR2E

## positive regulation of endothelial cell chemotaxis by VEGF-activated vascular endothelial growth factor receptor signaling pathway
A series of molecular signals initiated by the binding of a vascular endothelial growth factor (VEGF) to a VEGFR on the surface of a cell, which activates or increases the frequency, rate or extent of endothelial cell chemotaxis. (Gene Ontology, GO_0038033)
Genes: VEGFA

